Organism: Homo sapiens
Source: Enrichr library Rare Diseases GeneRIF ARCHS4 Predictions
Set type: genes associated with a disease
Resource: https://www.ncbi.nlm.nih.gov/gene/about-generif

Genes (200):
UPF1, TBC1D2B, GRK6, TAL1, MAPKAPK2, PRKCD, STAT5A, CLCN7, ABTB1, NPL, TFE3, MGAT1, CSF2RB, HCK, GNB2, ACSL1, MCL1, ADAM8, ABCA7, ZDHHC18, NADK, GAA, ZNF592, GYPC, ELF4,
EFHD2, LILRB3, GRN, ITGAX, SH3BP1, DYSF, TNFRSF1A, RIN3, PTPRJ, PIM1, ARAP1, SMAP2, NUCB1, STK40, TRAPPC14, GMIP, ZDHHC5, SIGLEC9, ZSWIM8, MPP1, TNFRSF14, IL13RA1, GNAI2, IKBKG, BCL3,
REXO1, RAB5C, CYP4F3, MGAT4B, TNFRSF1B, DNM2, LAMP1, SUPT6H, SPI1, WDR81, IL6R, MAN2B1, UNC13D, C1RL, R3HDM4, WAS, TRAPPC10, RPS6KA1, WDR1, CEBPB, SECTM1, GRK2, MYO1F, LYN, RAPGEF1,
VASP, TMEM140, MED25, TMEM259, STAT6, KHNYN, FOXO4, XPO6, PLEKHO2, WDTC1, PICALM, SUN2, MAP3K3, SDF4, CTSA, ADGRE5, CHST11, ARHGAP27, PACSIN2, TLR2, MSN, TMEM63B, LAPTM5, TCIRG1, FURIN,
ARRB2, FCGRT, CREG1, BMP2K, GRINA, FERMT3, LRCH4, APOBR, RBM38, ISY1-RAB43, RAB35, AP5B1, TLN1, THEMIS2, ZYX, MAP2K3, ANXA11, CTSS, MOB3C, SLC25A37, ACIN1, EHBP1L1, ELL, TAGLN2, PLCB2,
PNPLA6, NFAM1, MOGS, OGFR, TPCN1, STAT5B, CHST15, NCOA4, GPSM3, STXBP2, CHPF2, MINK1, KLF13, PARP10, ARHGEF2, CMTR1, VSIR, NCF2, SP1, CERS2, GAK, TPP1, PPP6R1, FMNL1, TMBIM1,
RXRA, HLA-E, WIPF1, TYK2, SH3BP5L, TRIM25, MYH9, ATG2A, ANAPC2, ZNF865, MAP3K11, TGOLN2, SBNO2, LRP10, CTDSP1, HLA-A, IL17RA, TREML2, NBEAL2, FLII, TAOK2, TEP1, RARA, EML3, AQP9,
PPP1R18, BLVRB, IGF2R, OSCAR, STOM, NCF4, SLC38A10, TGFB1, DCAF15, LASP1, BCL2L1, H6PD, DENND4B, FBRS, TMEM127, MYO9B, UNC93B1, SIPA1, ABCD1, DIAPH1, TNIP1, TLR8, CSK, PBX2, SLC6A6

Gene list: Thalassemia
